proteoglycan sulfotransferase activity (GO:0050698)
Mus musculus, miEAA, GO Annotations indirect mature

microRNAs (1):
mmu-miR-741-3p
